microRNA set: DOHH
Species: Homo sapiens
Database: miEAA, NPInter mature

microRNAs (5):
hsa-miR-1285-3p, hsa-miR-182-3p, hsa-miR-32-3p, hsa-miR-612, hsa-miR-885-3p
